Organism: Bos taurus
Source: Gene Ontology annotations
Aspect: molecular function
Evidence codes: IBA biological aspect of ancestor; IEA electronic annotation; ISS sequence or structural similarity

Genes annotated directly (9):
- NKX3-1 (NK3 homeobox 1): enables, ISS; IEA
- NR2F2: enables, ISS; IBA
- NR1H3: enables, IEA; ISS; IBA
- VDR: enables, IEA; IBA; ISS
- RXRG: enables, IBA; IEA
- PPARG: enables, IEA; ISS; IBA
- ESR1: enables, IBA; IEA
- ARNT: contributes to, ISS
- NR1I3: enables, IBA; IEA

Genes annotated directly: enables, IEA (21):
- HNF4A
- NR5A2
- NR3C1
- RXRB
- RARG
- SREBF1 (sterol regulatory element binding transcription factor 1)
- PPARA
- RXRA
- NR4A1
- STAT3 (signal transducer and activator of transcription 3)
- RORC
- PPARD
- THRA
- NR1I2
- RARB
- NR4A3
- NR4A2
- RORA
- NR5A1
- AR
- RORB

Genes annotated directly: enables, IEA; IBA (7):
ESR2, ESRRG, NR1D2, NR1H2, NR1H4, RARA, THRB

Genes annotated directly: enables, IBA (10):
AHRR, ESRRA, NR1D1, NR2C1, NR2E1, NR2E3, NR2F1, NR2F6, NR6A1, PGR

Further genes annotated to more specific terms (6):
- OR51E2
- ABHD2 (abhydrolase domain containing 2, acylglycerol lipase)
- ESRRB
- GPER1
- PDE3A (phosphodiesterase 3A)
- HNF4G

GO term: nuclear receptor activity
A DNA-binding transcription factor activity regulated by binding to a ligand that modulates the transcription of specific gene sets transcribed by RNA polymerase II. Nuclear receptor ligands are usually lipid-based (such as a steroid hormone) and the binding of the ligand to its receptor often occurs in the cytosol, which leads to its translocation to the nucleus.
Identifier: GO:0004879
Synonyms: ligand-activated sequence-specific DNA binding RNA polymerase II transcription factor activity; RNA polymerase II transcription factor activity, ligand-activated sequence-specific DNA binding
Parent terms: is a DNA-binding transcription factor activity, RNA polymerase II-specific; is a signaling receptor activity; is a ligand-modulated transcription factor activity
Child terms with annotated genes: nuclear steroid receptor activity (17); bile acid nuclear receptor activity (1)
